Set: zyg-1
Species: Caenorhabditis elegans
Database: WormEnrichr library PPI Hubs BioGRID 2018
Set type: interaction partners of the named gene

Genes (16):
mesp-1, pab-1, tcc-1, atp-1, T28C6.7, unc-120, chc-1, tac-1, lev-11, uso-1, pal-1, nex-1, spdl-1, rpl-3, tag-30, sel-10
